X-linked hypophosphatemic rickets
Xenopus tropicalis, Alliance of Genome Resources disease annotations

A rickets that has material basis in X-linked mutations in the PHEX gene that lead to increased circulating levels of FGF-23, a phosphate-regulating hormone (phosphatonin), that leads to reduced renal phosphate reabsorption and consequently abnormal bone mineralization.

Identifier: DOID:0050445
Synonyms: FAMILIAL X-LINKED HYPOPHOSPHATEMIC VITAMIN D REFRACTORY RICKETS; XLH; XLHR; X-linked dominant hypophosphatemic rickets; X-linked hypophosphatemia; X-linked vitamin D resistant rickets
Parent terms: is a X-linked dominant disease; is a Familial Hypophosphatemic Rickets
Evidence codes: IEA electronic annotation

Associated genes (5):
- fam20c (family with sequence similarity 20 member C): marker via orthology, IEA based on FAM20C (Hsa)
- fgf2 (fibroblast growth factor 2): implicated via orthology, IEA based on FGF2 (Hsa)
- fgf23.2 (fibroblast growth factor 23, gene 2): implicated via orthology, IEA based on FGF23 (Hsa)
- phex (phosphate regulating endopeptidase X-linked): implicated via orthology, IEA based on PHEX (Hsa), Phex (Mmu)
- fgf23 (fibroblast growth factor 23, gene 1): implicated via orthology, IEA based on FGF23 (Hsa)
